# thymocyte migration

Organism: Canis lupus familiaris
Source: Gene Ontology annotations
Aspect: biological process
Evidence codes: IBA biological aspect of ancestor; IEA electronic annotation

The movement of a thymocyte through distinct intrathymic niches (e.g. medulla, cortex), where it receives a unique set of developmental cues required for T-cell development.

Genes annotated directly (1):
- CCR6 (C-C motif chemokine receptor 6): involved in, IBA; IEA

Identifier: GO:0072679
Synonyms: thymic lymphocyte migration
Parent terms: is a T cell migration
